Organism: Homo sapiens
Source: Gene Ontology annotations
Aspect: molecular function
Evidence codes: EXP inferred from experiment; IDA direct assay; IEA electronic annotation

Genes annotated directly (1):
- HSD17B12 (hydroxysteroid 17-beta dehydrogenase 12): enables, EXP PMID:12482854; IDA PMID:12482854; IDA PMID:25003994; IEA

GO term: very-long-chain 3-oxoacyl-CoA reductase activity
Catalysis of the reaction: a very-long-chain (3R)-3-hydroxyacyl-CoA + NADP+ = a very-long-chain 3-oxoacyl-CoA + H+ + NADPH. This reaction is the second (reduction) step of the four-step fatty acid elongation cycle in the endoplasmic reticulum that extends fatty acids of C-16 or longer with an additional 2-C unit.
Identifier: GO:0141040
Parent terms: is a oxidoreductase activity, acting on the CH-OH group of donors, NAD or NADP as acceptor
